Organism: Mus musculus
Source: DoRothEA, low-confidence levels D and E
Confidence scale: A (highest, curated) to E (lowest, predicted from motifs or co-expression)

Confidence E, negative mode of regulation (176):
Cilk1, G2e3, Wdr48, Nup43, Ctdspl2, Phf12, Angel2, S100pbp, Fnta, Zbtb44, Pan3, U2surp, Kctd3, Gtf2ird2, Rnf146, Arid4a, Tars3, Zfp507, Tent2, Brd1, Mbtd1, Brox, Rbak, Ubxn7, Tnks,
Rsbn1l, Pex1, Appbp2, Cdk13, Xpa, Ttc21b, Gcfc2, Dtwd1, Senp6, Gemin2, Wdr20, Zscan12, Orc2, Rpp14, Mkrn2, Kbtbd3, Nr2c1, Cep68, Gtpbp10, Eif4enif1, Fam76b, Zc3h7a, Zfp14, Zfp7, Zfp160,
Rif1, Zfy2, Crebrf, Gpatch1, Zc3h6, Tiam2, Helq, Jun, Sfswap, Naa30, Dcun1d2, Fmr1, Nae1, Zfp182, Rragb, Cep95, Cep120, Etaa1, Alg10, Zfp30, Zfp606, Tdrd3, Zfp780b, Dnajb14, Zfp566,
Zfp260, Mecp2, Rsbn1, Cdkn1b, Cebpzos, Prdm2, Mrs2, Dennd6a, Atg12, Tbp, Elp2, Coa5, Kdm3a, Naa16, Smad4, Hycc2, Dnajc18, Pcmtd1, Thumpd2, Nphp3, Rmp64, Wdr33, Styx, Lrig2, Trim23,
Klhdc1, Fam204a, Med23, Setdb1, Zfp251, Atg14, Zfp61, Nup54, Saal1, Sepsecs, Nol8, Klhl28, Abraxas1, N4bp2l2, Wdr20rt, Trim13, Klhdc2, Trmt10b, Zfp791, Ino80d, Zbtb26, Cep57, Pmpcb, Zfy1, Edrf1,
Fbxo3, Zfp39, Bclaf3, Crbn, Zcchc7, Clk4, Mettl14, Zfp90, Hinfp, Zc3h8, Pot1b, Haus3, Rcor3, Vcpip1, Zfp623, Ikzf5, Zfp790, Zfp148, R3hcc1l, Brwd1, Cul5, Ggnbp2, Cdkn2aip, Elf2, Ankrd49,
Marf1, Cirsr, Zfp426, Acvr2a, Zfp292, Rufy2, Zmym6, Esco1, Pot1a, Sec22a, Zfp78, Armcx5, Zkscan8, Mosmo, Rad1, Yipf4, Trappc2, Cox11, Tial1, Ccdc174, Epc1, Brd10, Kansl3, Krit1, Pou6f1,
Polg2

Transcription factor: Zfp383 (zinc finger protein 383)
